collagen metabolic process
Homo sapiens, Harmonizome dataset GO Biological Process Annotations 2015

The chemical reactions and pathways involving collagen, any of a group of fibrous proteins of very high tensile strength that form the main component of connective tissue in animals. Collagen is highly enriched in glycine (some regions are 33% glycine) and proline, occurring predominantly as 3-hydroxyproline (about 20%). (Gene Ontology, GO_0032963)

Link: http://amigo.geneontology.org/amigo/term/GO:0032963
Set type: biological process

Genes (84):
COL8A1 CTSK HIF1A COL16A1 SERPINH1 CTSS COL14A1 COL6A3 COL1A1 COL4A5 COL23A1 MRC2 COL4A3 MMP27 COL6A5 TNXB MMP13 ARG1 MMP3 MMP8 MMP10 MMP11 CTSB MMP20 COL4A4
ADAM15 MMP7 COL12A1 COL8A2 COL15A1 COL1A2 COL13A1 CTSL COL4A2 CTSD ADAM9 COL5A1 TNS2 ADAM17 COL26A1 MMP16 COL9A3 MMP2 COL7A1 COL6A2 ADAMTS2 COL3A1 MMP1 MMP15 COL17A1
ADAMTS3 MMP9 P2RX7 COL4A1 COL5A3 KLK6 COL10A1 FURIN ADAM10 ELANE MMP12 PRSS2 COL4A6 ID1 MMP19 MMP26 TRAM2 COL6A1 COL11A2 ADAMTS14 COL6A6 COL25A1 COL19A1 COL2A1 MMP14
P3H2 COL9A1 COL9A2 COL5A2 PRTN3 PEPD COL11A1 COL18A1 P3H1
